Relations of Homo sapiens FMR1 in MSigDB transcription factor motif sets, through Pathway Commons

FMR1 has its expression controlled by ELK1; ETS1; FOXF2; GABPA; GABPB1; GABPB2; IRF1; IRF8; LEF1; MAX; MAZ; MYC; MYOD1; NRF1; RFX1; SP1; SREBF1; STAT1; STAT2; ZBTB14.